RHBDD2 (Homo sapiens): relations recorded in curated interaction databases

RHBDD2 interacts with ABHD16A (IntAct/BioGRID) [PMID 32296183]; ACACA (IntAct) [PMID 32296183]; ACSF2 (IntAct/BioGRID) [PMID 32296183]; ADORA2A (IntAct/BioGRID) [PMID 28298427]; B3GAT1 (BioGRID) [PMID 34079125]; BCAP31 (BioGRID) [PMID 34079125]; BCL2L1 (IntAct/BioGRID) [PMID 32296183]; BCL2L2 (IntAct/BioGRID) [PMID 32296183]; BCL2L2-PABPN1 (IntAct/BioGRID) [PMID 32296183]; CCDC47 (BioGRID) [PMID 35271311]; CCNF (BioGRID) [PMID 36114006]; CCR9 (IntAct/BioGRID) [PMID 28298427]; CHCHD4 (BioGRID) [PMID 22939629]; CHRM4 (IntAct/BioGRID) [PMID 28298427]; CIAO2A (IntAct/BioGRID) [PMID 32296183]; CIDEB (IntAct/BioGRID) [PMID 32296183]; CIT (BioGRID) [PMID 31586073]; CLEC16A (BioGRID) [PMID 36538041]; COL8A1 (IntAct/BioGRID) [PMID 32296183]; COMT (IntAct/BioGRID) [PMID 32296183]; DHFR2 (BioGRID) [PMID 34079125]; DIABLO (IntAct/BioGRID) [PMID 32296183]; DRD2 (IntAct/BioGRID) [PMID 28298427]; DYNC1H1 (BioGRID) [PMID 32296183]; EDEM1 (BioGRID) [PMID 32423001].
RHBDD2 interacts with ELOVL5 (BioGRID) [PMID 34079125]; ERBB2 (IntAct/BioGRID) [PMID 31980649]; ESR1 (IntAct/BioGRID) [PMID 31527615]; FKBP8 (IntAct/BioGRID) [PMID 32296183]; FMO4 (IntAct/BioGRID) [PMID 32296183]; GAL3ST3 (IntAct/BioGRID) [PMID 32296183]; GCSH (IntAct/BioGRID) [PMID 32296183]; GDF5-AS1 (IntAct/BioGRID) [PMID 32296183]; GORASP2 (IntAct) [PMID 32814053]; H2BC3 (IntAct/BioGRID) [PMID 32296183]; H4C7 (IntAct/BioGRID) [PMID 32296183]; HLA-B (BioGRID) [PMID 33961781]; HRAS (IntAct/BioGRID) [PMID 30194290]; HSCB (IntAct/BioGRID) [PMID 28380382]; HSD17B11 (BioGRID) [PMID 34079125]; HSD3B7 (BioGRID) [PMID 34079125]; HSPB1 (IntAct) [PMID 32814053]; IFI27L1 (IntAct/BioGRID) [PMID 32296183]; IFT27 (IntAct/BioGRID) [PMID 27173435]; IFT70B (IntAct/BioGRID) [PMID 27173435]; IL32 (IntAct/BioGRID) [PMID 32296183]; INS (BioGRID) [PMID 32457219]; KIF1B (IntAct) [PMID 32814053]; KRAS (IntAct/BioGRID) [PMID 30194290]; LETMD1 (IntAct/BioGRID) [PMID 32296183].
RHBDD2 interacts with LIG4 (BioGRID) [PMID 22990118]; MAOB (IntAct/BioGRID) [PMID 32296183]; MFSD14CP (IntAct/BioGRID) [PMID 32296183]; MICOS13 (IntAct/BioGRID) [PMID 32296183]; MIEF2 (IntAct/BioGRID) [PMID 32296183]; MLX (IntAct/BioGRID) [PMID 32296183]; MMRN2 (IntAct/BioGRID) [PMID 32296183]; MOV10 (BioGRID) [PMID 22939629]; MPC2 (IntAct/BioGRID) [PMID 32296183]; MRM1 (IntAct/BioGRID) [PMID 32296183]; MRPL35 (IntAct/BioGRID) [PMID 32296183]; MTERF3 (IntAct/BioGRID) [PMID 32296183]; MYG1 (IntAct/BioGRID) [PMID 32296183]; NAALAD2 (IntAct/BioGRID) [PMID 32296183]; NCBP2AS2 (IntAct/BioGRID) [PMID 32296183]; NDRG4 (IntAct) [PMID 32296183]; NEDD4 (IntAct/BioGRID) [PMID 35044719]; NFU1 (IntAct/BioGRID) [PMID 32296183]; NRAS (IntAct/BioGRID) [PMID 30194290]; NRM (IntAct/BioGRID) [PMID 32296183]; NUP155 (BioGRID) [PMID 34079125]; PBX3 (IntAct/BioGRID) [PMID 32296183]; PRKACA (IntAct) [PMID 32814053]; PRKD2 (BioGRID) [PMID 30652415]; PSEN1 (IntAct/BioGRID) [PMID 25959826].
RHBDD2 interacts with PTAFR (IntAct/BioGRID) [PMID 28298427]; RAB5C (BioGRID) [PMID 34079125]; RAB7A (BioGRID) [PMID 34432599]; RAD23A (IntAct) [PMID 32814053]; RNF11 (IntAct) [PMID 32814053]; RNF4 (BioGRID) [PMID 29180619]; ROMO1 (IntAct/BioGRID) [PMID 32296183]; RPN1 (BioGRID) [PMID 34079125]; RSAD2 (IntAct/BioGRID) [PMID 32296183]; SCGB3A1 (IntAct/BioGRID) [PMID 32296183]; SDHD (IntAct/BioGRID) [PMID 32296183]; SERPINH1 (IntAct) [PMID 32814053]; SLC25A2 (IntAct/BioGRID) [PMID 32296183]; SLC25A3 (IntAct/BioGRID) [PMID 32296183]; SNPH (IntAct/BioGRID) [PMID 32296183]; STK32C (IntAct/BioGRID) [PMID 32707033]; SYT16 (IntAct/BioGRID) [PMID 32296183]; TCTN2 (IntAct/BioGRID) [PMID 26638075]; TCTN3 (IntAct/BioGRID) [PMID 26638075]; TEX44 (IntAct/BioGRID) [PMID 32296183]; TGFBR2 (IntAct) [PMID 32814053]; THBD (IntAct/BioGRID) [PMID 32296183]; TIMM17B (IntAct/BioGRID) [PMID 32296183]; TMEM17 (IntAct/BioGRID) [PMID 26638075]; TMEM216 (IntAct/BioGRID) [PMID 26638075].
RHBDD2 interacts with TMT1A (BioGRID) [PMID 34079125]; TPRG1 (IntAct/BioGRID) [PMID 32296183]; TRIM67 (BioGRID) [PMID 36215168]; TSR1 (IntAct/BioGRID) [PMID 32296183]; TUFM (IntAct/BioGRID) [PMID 32296183]; UBE3A (IntAct) [PMID 32296183]; UBQLN2 (BioGRID) [PMID 33277362]; UBXN8 (BioGRID) [PMID 26389662]; USP30 (IntAct/BioGRID) [PMID 32296183]; WFS1 (IntAct) [PMID 32814053]; WWOX (BioGRID) [PMID 30619736]; YAP1 (IntAct/BioGRID) [PMID 35044719]; ZFPL1 (BioGRID) [PMID 34079125].